# Aicardi-Goutieres syndrome 7

Organism: Rattus norvegicus
Source: Rat Genome Database disease ontology annotations
Evidence codes: ISO sequence orthology

A Aicardi-Goutieres syndrome characterized by severe neurologic impairment and that has material basis in heterozygous gain-of-function mutation in the IFIH1 gene on chromosome 2q24.2.

Genes annotated directly (1):
- Ifih1 (interferon induced with helicase C domain 1): ISO from OMIM; ISO from ClinVar PMID:16199547

Identifier: DOID:0061361
Synonyms: AGS7
Parent terms: is a Aicardi-Goutieres syndrome; is a autosomal dominant disease
